GO term: tRNA-specific adenosine-34 deaminase activity
Species: Xenopus tropicalis
Database: Gene Ontology annotations
Description: Catalysis of the reaction: adenosine34 in tRNA + H2O + H+ = inosine34 in tRNA + NH4+.
Identifier: GO:0052717
Synonyms: tRNA(Ala)-A34 deaminase activity
Parent terms: is a tRNA-specific adenosine deaminase activity
Aspect: molecular function
Evidence codes: IEA electronic annotation

Genes annotated directly (1):
- adat2 (adenosine deaminase, tRNA-specific 2): enables, IEA
